interstitial matrix
Xenopus laevis, Gene Ontology annotations

A type of extracellular matrix found in interstitial connective tissue, characterized by the presence of fibronectins, proteoglycans, and types I, III, V, VI, VII and XII collagens.

Identifier: GO:0005614
Parent terms: is a extracellular matrix
Child terms with annotated genes: solid phase of interstitial matrix (6)
Aspect: cellular component
Evidence codes: IEA electronic annotation

Genes annotated directly (1):
- col12a1.L (collagen, type XII, alpha 1 L homeolog): located in, IEA

Further genes annotated to more specific terms (6):
fbn1.L, fbn1.S, fbn2.L, fbn3.L, mfap2.L, mfap2.S
